Kinase: TTN (titin)
Organism: Homo sapiens
Source: KEA3, prePPI library
Content: binding partners predicted by PrePPI

Interacting proteins (749):
LBX1, STUB1, ARHGEF3, DDX56, SH2D2A, HDAC3, KIFC1, EGLN1, NCAPH, CBX5, STRA8, SF3A1, ZW10, IKZF3, KLHL41, MYH8, PRM2, MYOD1, SGCG, TNNT1, NDC80, MYOM1, CHRNB1, CASR, KCNMB3,
SH3GLB1, TRAF6, MCF2, MYBPC2, MYH9, NODAL, BUB1, ANXA7, FCER1A, ARHGEF4, CELSR1, NDUFS4, TPM1, AKAP13, BRCA1, EGFR, MSX2, GMIP, TNF, SLC8A1, APOB, UBR2, KIF18A, SRPK2, PDLIM5,
SP1, TMOD4, TAB2, LIMA1, EPHB4, YWHAG, IL1RAPL1, ARHGEF26, TRPM7, ACTN1, KIF25, GRK2, PKD1, TXNDC8, PICK1, XIRP1, CCL26, CD28, PDLIM7, F11R, OPTN, DNAJB5, USP2, CAV3, KSR1,
CDCA5, ANAPC4, SRSF2, COL6A3, B2M, DGKQ, DTNA, TAX1BP3, ARG2, DGKK, ARHGAP27, VAV3, CCN2, ARHGEF7, HACD3, TSC1, YWHAB, CACNB2, LRRN3, ARHGEF19, CEP57, DHH, TERF1, DICER1, APC,
SOX18, FNDC3B, GPX1, NEDD4L, SORBS3, DSCAML1, CSRP3, SEMA3C, ARHGEF12, TRIB2, CAPN3, FHL2, PRKAG1, SH2D3C, WASL, NRG2, DLC1, TESK2, C2CD3, IL6ST, IGFN1, CDK2, SHC3, ANKRD1, TLR6,
RYR3, MAP2K5, CBX3, DSCAM, ACIN1, SYT1, GATA6, RBL1, PGAM2, BSG, TTN, ANKRD23, SQSTM1, TBX5, ZWINT, PARD3, ARAP1, CASP8, DAB1, LIMK1, TNNT2, INPPL1, FSD2, SOS1, IL7R,
TGFBR3, SOX15, STAG1, NOTCH1, ESPL1, CMYA5, CD3E, PTK2B, NECTIN3, SNTA1, NEB, JPH1, HDAC9, GABARAP, TPGS1, LIFR, ZIC3, PTPRF, APP, INSR, ACTN3, ITPR3, NUSAP1, SMC1A, CACNA1S,
TMOD1, AGAP7P, FKBP4, MYPN, NCAPG, NCOR2, TENT4A, MCRS1, PUF60, RASA1, NEK2, CDH1, ZMIZ1, MALT1, BMPR1A, BMP4, UBD, BIN1, FGF9, HDAC4, MAPRE1, ARHGEF9, IL31RA, CCL24, PPP3CA,
SYDE1, OGA, IFT88, CEACAM21, NCAPG2, CRTAM, TNNC1, LAMB3, HAND1, ATP1A1, ACTR3, ANKRD2, RXRA, ACTA2, PRKCQ, SPTBN4, PTPRJ, RCAN1, CRYAB, PLEK2, EWSR1, PTCH1, TRIB1, DIABLO, COPS5,
RGL2, MFAP3L, FLNA, RELA, TNNC2, NKX2-6, BAG5, SPRED3, IHH, ARHGEF40, ZEB1, PTCD2, RPL12, ITGB1BP2, DMD, NEO1, PRLR, CRYAA, CUL7, H2BC15, ECT2, TNNI3, ABI2, PLEKHG2, NPTN,
ARHGAP4, ATP1A2, STMN3, IL33R, ITSN2, CD226, MYOM2, CPSF6, FOXC1, NEK9, HRC, FREM2, GRAP, NECTIN2, CNN2, TXNIP, ROBO1, SMC4, CUL4B, MYBPC1, TIAM1, TBPL1, TRIM54, TBX20, PTK2,
TCAP, AFG3L2, ASF1B, MYCBP2, HSPG2, SEH1L, DVL1, TP63, ANK1, NIPBL, ARHGEF37, PXDN, TRAF4, FGFR4, CUTA, SMYD1, JAK2, TRIM63, MERTK, ITGA4, ITGB5, SHROOM2, ARRB2, DOCK2, CTLA4,
ADCY8, ARHGEF6, SHB, SOCS3, CHD7, RASGRF1, RYR2, MYH11, PALLD, AGRN, CACNG2, MYBPH, MYLK, HMCN1, SUN2, TRIP10, LHX1, DOCK7, SPDL1, TNC, SHH, TOP3B, FGD2, CD48, BCL2,
ESRRA, NTRK3, CDH2, ITGB3, NCK2, CD74, AANAT, SCUBE1, PAFAH1B1, NRCAM, GPA33, NKX2-5, PRKAA1, DFFB, DYSF, SSH2, PDS5B, TXK, RASAL1, NEURL1, SLAMF6, TIAM2, ZFPM2, ACTA1, BCAR1,
ALS2, NKX2-3, NGEF, RUNX1, TNNI1, CCND1, MYH6, DFFA, CACNA1H, PLEKHG1, UBE2B, TLR4, SYNM, CNKSR1, SOX9, ALPK2, TRDN, CLTC, MAPK8IP2, GNPAT, ATP5F1D, NEBL, SCRIB, PDGFRB, ARAP3,
PDGFRA, BARX2, TRIO, UNC45B, EXOSC10, EPOR, FKBP1B, TPM2, SYNPO2L, CD4, ENG, FARP2, DNMBP, CBX1, DNER, TNXB, CHRNA1, ARHGDIG, RIOK3, SORBS1, USP39, CD80, LEPR, CBY1, SLA2,
TLX1, FNDC5, RBM15, PRTG, NRG1, PSRC1, TTC3, SVIL, NEXN, EP300, ALPK3, KCNB2, MESP1, KAZALD1, CACNB4, VEGFD, IGF1, CASP1, SOCS1, THRA, DYRK1B, SFN, NPHP1, VDAC1, SMAD7,
DOK3, VEGFC, TNK2, MYF6, ADRB2, ILK, MB, PYGM, TOP2A, PLA2G4A, PLCG2, MYLK2, DLGAP5, MRTFB, MYOF, SHD, DYRK1A, CHMP1A, IKBKB, YWHAH, XIRP2, CDC23, HSPB2, AR, CRKL,
DOK1, NCAPD2, RNF4, IGFBP3, PRKCA, HAPLN2, NBR1, DDX11, ASH2L, DLG1, PLN, RORA, NOS1, ANKRD28, FOXC2, ITSN1, CNN3, VAV2, CELSR3, MYH7, YWHAZ, AKAP8, CD2AP, TRIM55, MYOG,
LMNA, CNTN2, FGF10, BMP10, UBE2I, TEK, MYC, MAP1LC3B, CNTN4, SOX17, ROBO2, PLEK, CRIPTO, CNN1, FGFRL1, ROCK1, PLEKHG3, DIAPH1, PSMD9, MAP3K10, BMP2, VCAM1, MCF2L, TP53, MUSK,
PRM3, ZFHX3, SMURF2, IGSF10, DCC, BUB3, RPS6KB1, CEACAM1, OBSCN, NEK6, CXCL12, ARHGEF17, RTKN, SPEG, HDAC1, IRS2, BOC, HOMER1, FCRL2, MYOCD, MAU2, SOX6, CAMTA2, CDH13, ASF1A,
MAST2, FMN2, CRK, CLTCL1, RELN, SPTA1, MDM2, OBSL1, CADM2, RRS1, ESR2, BAZ1B, FARP1, RAPGEF2, LATS1, CLIP4, PDGFB, TGFB2, DES, TIE1, UNC5C, AKAP1, GATA4, ADNP, AIFM1,
DSCC1, DNAAF2, CCL11, ARHGDIB, LY6E, ENO3, PGF, DBN1, RREB1, MXRA8, PILRB, EPHA2, FGFR1, RYR1, VAV1, TGFBR2, MYL3, ABLIM2, IL12RB1, TAFAZZIN, ATG5, ARHGEF11, ABRA, ALB, AIFM2,
NCAM1, MED26, ARHGDIA, CD8A, GRAP2, FGF2, C1QTNF9, AMOT, SRPK1, SRC, SOX8, CXADR, ESR1, SH2B2, NEDD8, FLNB, NPM1, HFE, ABI1, MYBPC3, CCNB1, IGHG1, MYL11, INPP5D, BBS2,
MYL4, EDN1, VEGFA, SIRPG, GTF2H1, LIMCH1, F2R, UTRN, MAP2K6, OPCML, ROR2, FGFR2, SPATA13, KIT, CENPE, EVL, RBL2, PTPRB, ABLIM1, PINX1, NRDC, RASSF1, NEU2, RPGRIP1L, MBNL3,
NMRK2, ACTN4, RB1, CDK1, NTRK1, VEGFB, TPM3, TRAF5, DBNL, PSEN2, RPS6KA3, CHUK, GRB2, F3, BTG1, ROBO4, TNIK, GAA, ARRB1, FGD4, ALDOA, CD9, KCNH1, PXDNL, HEPACAM,
NTM, MYL2, ERBB3, KNL1, FN1, MYOZ1, TLN1, NCAPD3, ERBB2, AQP2, PMP22, PSEN1, KALRN, MAPK1, CASQ2, MAPRE3, WAS, DNAJA3, RASA3, STK38, BIRC5, IL6R, TNNI2, SHC2, NKX3-1,
NECTIN1, MAP3K20, ROR1, CAV2, GHR, RARB, TFRC, FGD6, RAPGEF6, SMC2, NF2, ACTN2, ENTPD6, VCPIP1, ULK1, MAP3K1, NCK1, YBX3, ACTC1, SPTAN1, TBX3, EPHB6, KRT19, CDON, PDLIM3,
SF1, SRCIN1, THY1, SMPX, SNTB1, MIB1, HDAC5, MYL1, H1-7, FKBP1A, DYRK2, IGDCC3, ATP2A1, FGF6, SH2D3A, CTCF, SPEN, UNC5A, FSTL1, RAD21, CUL3, NFATC3, RACGAP1, ADGRV1, MYH2,
SKI, STAC3, MOSPD3, CUL2, ECSIT, IGSF8, RSF1, PRKAG2, CHAT, RNF2, RIN2, MECOM, LHX5, PROX1, DAG1, NCAPH2, TNNT3, MRE11, MYOT, FHL1, CHD4, TRIM15, BIRC7, YWHAQ
